Gene list: PMC9000960-elife-75668-fig11-data2.xlsx-TS Up-External Gene Name
Species: Homo sapiens
Database: Enrichr library Rummagene signatures
Study: PMC9000960
Set type: gene sets mined from supplementary tables of open-access papers
Resource: https://rummagene.com/

Labelled up (16):
- ARRDC3 (arrestin domain containing 3)
- BHLHE40 (basic helix-loop-helix family member e40)
- CCN1 (cellular communication network factor 1)
- CCNL1 (cyclin L1)
- CLK4 (CDC like kinase 4)
- DUSP1 (dual specificity phosphatase 1)
- ELF3 (E74 like ETS transcription factor 3)
- FLNB (filamin B)
- GADD45B (growth arrest and DNA damage inducible beta)
- HES1 (hes family bHLH transcription factor 1)
- JUN (Jun proto-oncogene, AP-1 transcription factor subunit)
- KLF10 (KLF transcription factor 10)
- LDLR (low density lipoprotein receptor)
- NEDD9 (neural precursor cell expressed, developmentally down-regulated 9)
- NFKBIZ (NFKB inhibitor zeta)
- PTBP2 (polypyrimidine tract binding protein 2)
